Organism: Canis lupus familiaris
Source: Gene Ontology annotations
Aspect: biological process
Evidence codes: IEA electronic annotation

Genes annotated directly (1):
- SLIT3 (slit guidance ligand 3): involved in, IEA

Further genes annotated to more specific terms (1):
KLF9

GO term: response to cortisol
Any process that results in a change in state or activity of a cell or an organism (in terms of movement, secretion, enzyme production, gene expression, etc.) as a result of a cortisol stimulus. Cortisol is the major natural glucocorticoid synthesized in the zona fasciculata of the adrenal cortex; it affects the metabolism of glucose, protein, and fats and has appreciable mineralocorticoid activity. It also regulates the immune system and affects many other functions.
Identifier: GO:0051414
Synonyms: response to cortisol stimulus; response to hydrocortisone stimulus
Parent terms: is a response to glucocorticoid; is a response to alcohol; is a response to ketone
Child terms with annotated genes: cellular response to cortisol stimulus (1)
